Organism: Rattus norvegicus
Source: Gene Ontology annotations
Aspect: molecular function
Evidence codes: IDA direct assay

Genes annotated directly (1):
- Inpp5d (inositol polyphosphate-5-phosphatase D): enables, IDA PMID:11714805

GO term: inositol-4,5-bisphosphate 5-phosphatase activity
Catalysis of the reaction: 1D-myo-inositol 4,5-bisphosphate + H2O = 1D-myo-inositol 4-phosphate + phosphate.
Identifier: GO:0030487
Parent terms: is a inositol bisphosphate phosphatase activity
